Organism: Homo sapiens
Source: Alliance of Genome Resources disease annotations
Evidence codes: IAGP association of genotype and phenotype; IEA electronic annotation

Associated genes (1):
- GLIS3 (GLIS family zinc finger 3): implicated, IAGP | implicated via orthology, IEA based on Glis3 (Mmu)

Disease: neonatal diabetes mellitus with congenital hypothyroidism
A neonatal diabetes that is characterized by intrauterine growth retardation, hypothyroidism and onset of nonimmune diabetes mellitus within the first few weeks of life, and that has material basis in homozygous or compound heterozygous mutations in the GLIS3 gene on chromosome 9p24.
Identifier: DOID:0060638
Synonyms: NDH; NDH syndrome
Parent terms: is a congenital hypothyroidism; is a autosomal recessive disease; is a neonatal diabetes mellitus
